Relations of Homo sapiens SKAP1 in MSigDB transcription factor motif sets, through Pathway Commons

SKAP1 has its expression controlled by AR; CEBPA; DBP; ELF2; ETS1; ETS2; FOXA1; FOXF2; FOXO3; FOXO4; GATA1; HNF1A; HOXA9; IRF1; LEF1; MEIS1; MYB; NF1; SMAD1; SOX5; SOX9; SPI1; TCF3; ZEB1.